response to indole-3-methanol
Homo sapiens, Gene Ontology annotations

Any process that results in a change in state or activity of a cell or an organism (in terms of movement, secretion, enzyme production, gene expression, etc.) as a result of an indole-3-methanol stimulus.

Identifier: GO:0071680
Synonyms: response to indole-3-carbinol
Parent terms: is a response to alcohol; is a response to nitrogen compound
Child terms with annotated genes: cellular response to indole-3-methanol (5)
Aspect: biological process
Evidence codes: IEA electronic annotation

Genes annotated directly (1):
- CASP9 (caspase 9): involved in, IEA

Further genes annotated to more specific terms (5):
JUP, CDH1, CTNNB1, CTNNA1, BRCA1
